Organism: Danio rerio
Source: Alliance of Genome Resources disease annotations
Evidence codes: IEA electronic annotation

Associated genes (2):
- smn1 (survival of motor neuron 1, telomeric): implicated via orthology, IEA based on SMN1 (Hsa), Smn1 (Mmu)
- vps54 (VPS54 subunit of GARP complex): implicated via orthology, IEA based on Vps54 (Mmu)

Disease: Werdnig-Hoffmann disease
A childhood spinal muscular atrophy that is a severe form and is characterized by muscle weakness onset from birth to six months of age, the inability to sit unassisted and that has material basis in a mutation or deletion in the telomeric copy of the SMN gene, known as SMN1, on chromosome 5q13.
Identifier: DOID:13137
Synonyms: acute spinal muscular atrophy; hereditary motor neuropathy proximal type I; HMN (hereditary motor neuropathy) proximal type I; infantile muscular atrophy; infantile spinal muscular atrophy; progressive muscular atrophy of infancy
Parent terms: is a childhood spinal muscular atrophy
